MSTN (Homo sapiens): relations recorded in curated interaction databases

MSTN interacts with ACVR2B (IntAct/BioGRID/HPRD) [PMID 11459935, 23829672]; ADAM21 (BioGRID) [PMID 33961781]; ADAMTS2 (BioGRID) [PMID 33961781]; ADAMTS7 (BioGRID) [PMID 33961781]; APP (BioGRID) [PMID 21832049]; APPBP2 (BioGRID) [PMID 33961781]; BMP1 (IntAct/BioGRID) [PMID 23829672, 25543063, 33961781]; CELSR1 (BioGRID) [PMID 33961781]; CHPF2 (BioGRID) [PMID 33961781]; COL6A2 (BioGRID) [PMID 33961781]; FOXO3 (IntAct) [PMID 24035192]; FSTL3 (BioGRID/HPRD) [PMID 12194980]; FURIN (IntAct) [PMID 23829672, 25543063]; GAS6 (BioGRID) [PMID 33961781]; GDF11 (BioGRID) [PMID 33961781]; GDF15 (BioGRID) [PMID 33961781]; JAG2 (BioGRID) [PMID 33961781]; KLHL42 (BioGRID) [PMID 33961781]; LAMB2 (BioGRID) [PMID 33961781]; MEGF8 (BioGRID) [PMID 33961781]; METRNL (BioGRID) [PMID 33961781]; OXSR1 (BioGRID) [PMID 33961781]; PCSK6 (BioGRID) [PMID 33961781]; PCSK9 (BioGRID) [PMID 33961781]; POGLUT1 (BioGRID) [PMID 33961781].
MSTN interacts with POGLUT2 (BioGRID) [PMID 33961781]; PRF1 (BioGRID) [PMID 33961781]; PRTG (BioGRID) [PMID 33961781]; SGTA (BIND/HPRD) [PMID 14623262]; SLCO1A2 (BioGRID) [PMID 33961781]; TCAP (HPRD) [PMID 12209887]; UTP25 (BioGRID) [PMID 33961781]; VWDE (BioGRID) [PMID 33961781]; WFIKKN1 (IntAct) [PMID 23829672]; WFIKKN2 (HPRD) [PMID 12595574]; ZNF24 (BioGRID) [PMID 33961781].